Organism: Saccharomyces cerevisiae S288C
Source: Alliance of Genome Resources disease annotations
Evidence codes: IEA electronic annotation

Associated genes (9):
- IMA1 (oligo-1,6-glucosidase IMA1): implicated via orthology, IEA based on SLC3A1 (Hsa); IEA based on SLC3A1 (Hsa), Slc3a1 (Mmu)
- IMA2 (oligo-1,6-glucosidase IMA2): implicated via orthology, IEA based on SLC3A1 (Hsa), Slc3a1 (Mmu); IEA based on SLC3A1 (Hsa)
- IMA3 (oligo-1,6-glucosidase IMA3): implicated via orthology, IEA based on SLC3A1 (Hsa); IEA based on SLC3A1 (Hsa), Slc3a1 (Mmu)
- IMA4 (oligo-1,6-glucosidase IMA4): implicated via orthology, IEA based on SLC3A1 (Hsa), Slc3a1 (Mmu); IEA based on SLC3A1 (Hsa)
- IMA5 (oligo-1,6-glucosidase IMA5): implicated via orthology, IEA based on SLC3A1 (Hsa), Slc3a1 (Mmu); IEA based on SLC3A1 (Hsa)
- MAL12 (alpha-glucosidase MAL12): implicated via orthology, IEA based on SLC3A1 (Hsa); IEA based on SLC3A1 (Hsa), Slc3a1 (Mmu)
- MAL32 (alpha-glucosidase MAL32): implicated via orthology, IEA based on SLC3A1 (Hsa); IEA based on SLC3A1 (Hsa), Slc3a1 (Mmu)
- MUP1 (Mup1p): implicated via orthology, IEA based on SLC7A9 (Hsa), Slc7a9 (Mmu)
- MUP3 (Mup3p): implicated via orthology, IEA based on Slc7a9 (Mmu)

Disease: cystinuria
An amino acid metabolic disorder that involves the formation of cystine stones in the kidneys, ureter, and bladder.
Identifier: DOID:9266
Synonyms: CSNU; CSNU1; CSNU3; cystinurias; SLC3A1-RELATED CONDITION
Parent terms: is a urolithiasis; is a ureteral disease; is a bladder disease; is a Renal Aminoacidurias; is a amino acid metabolic disorder
